# MP_INCREASED_CD4_POSITIVE_ALPHA_BETA_T_CELL_NUMBER

Organism: Mus musculus
Source: MSigDB 2026.2.Mm, Mammalian Phenotype Ontology

greater number of the subset of T lymphocytes that carry the CD4 marker, recognize intravesicular peptides bound to MHC class-II molecules, and turn on antibody production

Members (236):
2810408A11Rik, Abcg1, Ackr4, Acsl3, Adcyap1, Adrm1, Agtpbp1, Akap9, Anpep, Apoe, Arhgef1, Arl4d, Arpc1b, Atm, B2m, Bach2, Bcl10, Bcl2l11, Bcl3, Bhlhe40, Blnk, Brd2, Bsg, Btk, C9orf72,
Card11, Casp8, Cbfb, Cblif, Ccl2, Ccr7, Cd22, Cd28, Cd40lg, Cd48, Cd59a, Cd79b, Cd8b1, Cdk6, Cdkn2a, Chd2, Ciita, Clec4g, Clock, Cog6, Col10a1, Col3a1, Crtam, Ctla4, Ctsl,
Cttnbp2, Cxcr2, Dcaf15, Dck, Dclre1c, Diaph1, Dicer1, Dnajc11, Dnajc3, Dock2, Dock8, Dph6, Dpp4, Duoxa2, Dusp14, Dusp4, E2f1, Ebf1, Entpd7, Fas, Fbxo7, Fnip1, Foxn4, Foxp2, Foxp3,
Gimap1, Gmds, Grap, H2-Ab1, H2-K1, H2-Oa, Havcr1, Hbs1l, Hcfc2, Hcn2, Id3, Ier3, Ifnar1, Ikzf1, Il10, Il13ra1, Il15ra, Il17b, Il17ra, Il1r2, Il2, Il27, Il2rb, Il36g, Il6st,
Il9r, Inpp5d, Irf1, Irf8, Itgal, Itgb2, Itk, Jak3, Klhl6, Krt1, Lag3, Lair1, Lat, Lepr, Lgals2, Lgals9, Lig4, Lmbr1l, Ltn1, Map4k5, Mbd2, Mdm4, Mir155, Mmp20, Mmp9,
Mospd2, Mpg, Mpp1, Mtor, Ncf2, Nckap1l, Ncoa3, Ndfip1, Nedd4, Nek8, Nfic, Nfil3, Nfkb2, Nlrp3, Nod2, Npy1r, Nrip1, Nup210, Obox7, Pax5, Pclaf, Pcsk9, Pdcd1, Pdcd1lg2, Pepd,
Pi4ka, Pik3c2a, Pik3cd, Pik3r1, Pip4k2c, Pitx3, Pla2g2d, Pnp, Polb, Ppm1d, Ppp3cb, Ppp5c, Prkcb, Prkch, Prkdc, Prmt3, Psmb11, Pstpip1, Ptgdr, Ptpn13, Ptpn22, Ptpn6, Ptprc, Rac2, Rasgrp1,
Rc3h1, Reg3g, Rel, Rgs3, Rinl, Rorc, Rras, Runx1, Rwdd1, S1pr1, Scarf1, Sgpl1, Sh2b3, Siglecg, Siglech, Sik3, Slc1a5, Slc39a3, Slc6a4, Smcr8, Spns2, Spred1, Spta1, Stat1, Stk17b,
Stk4, Syk, Tap1, Tap2, Tbx21, Tcf12, Tg, Tgfa, Tgfb1, Thbs1, Themis, Timmdc1, Tlr7, Tmem127, Tnf, Tnfaip3, Tnfrsf21, Tnfrsf9, Tnfsf12, Tnip1, Tom1l2, Trex1, Trim30a, Trp53bp1, Unc93b1,
Usp17lc, Usp42, Vav1, Vsig4, Vtcn1, Wdr41, Xrcc5, Zap70, Zc3h12c, Zc3h12d, Zscan10

Exact source: MP:0008074
